SEMA3A
Homo sapiens, Harmonizome dataset Pathway Commons Protein-Protein Interactions

sema domain, immunoglobulin domain (Ig), short basic domain, secreted, (semaphorin) 3A. This gene is a member of the semaphorin family and encodes a protein with an Ig-like C2-type (immunoglobulin-like) domain, a PSI domain and a Sema domain. This secreted protein can function as either a chemorepulsive agent, inhibiting axonal outgrowth, or as a chemoattractive agent, stimulating the growth of apical dendrites. In both cases, the protein is vital for normal neuronal pattern development. Increased expression of this protein is associated with schizophrenia and is seen in a variety of human tumor cell lines. Also, aberrant release of this protein is associated with the progression of Alzheimer's disease. [provided by RefSeq, Jul 2008] (NCBI Entrez Gene Database, 10371)

Link: http://www.ncbi.nlm.nih.gov/gene/10371
Set type: interacting protein
Association: protein-protein associations from low-throughput or high-throughput protein-protein interaction data
Measurement: association by data aggregation

Genes (18):
CDK5, CRMP1, DPYSL2, DPYSL3, DPYSL4, DPYSL5, FES, FYN, GSK3B, LIMK1, NRP1, PAK1, PAK2, PAK3, RHOA, RRAS, SEMA3B, SUMO1
